Disease: congenital hypomyelinating neuropathy 1
Species: Rattus norvegicus
Database: Alliance of Genome Resources disease annotations
Description: A congenital hypomyelinating neuropathy that has material basis in homozygous or heterozygous mutation in the EGR2 gene on chromosome 10q21.
Identifier: DOID:0110195
Synonyms: Charcot-Marie-Tooth disease, demyelinating, type 4E; Charcot-Marie-Tooth disease type 4E; Charcot-Marie-Tooth Neuropathy, Type 4e; CHN1; CMT4E; Hypomyelination, severe congenital
Parent terms: is a Charcot-Marie-Tooth disease type 4; is a autosomal dominant disease; is a autosomal recessive disease; is a congenital hypomyelinating neuropathy
Evidence codes: IEA electronic annotation

Associated genes (1):
- Egr2 (early growth response 2): implicated via orthology, IEA based on EGR2 (Hsa), Egr2 (Mmu)
